Organism: Homo sapiens
Source: Harmonizome
curated annotations of genes with molecular functions

## RIG-I binding
Genes: MAVS, RNF135, SEC14L1, TRIM25

## NAD+-protein-histidine ADP-ribosyltransferase activity
Genes: PARP1

## glycine N-choloyltransferase activity
Catalysis of the reaction: choloyl-CoA + glycine = CoA + glycocholate. (Gene Ontology, GO_0047963)
Genes: BAAT

## inositol-1,3,4-trisphosphate 6-kinase activity
Catalysis of the reaction: 1D-myo-inositol 1,3,4-trisphosphate + ATP = 1D-myo-inositol 1,3,4,6-tetrakisphosphate + ADP + 2 H(+). (Gene Ontology, GO_0052725)
Genes: ITPK1

## protein geranylgeranyltransferase activity
Catalysis of the covalent addition of a geranylgeranyl (20-carbon isoprenoid) group via thioether linkages to a cysteine residue at or near the C terminus of a protein. (Gene Ontology, GO_0004661)
Genes: CHM, FNTA, PGGT1B, RABGGTA, RABGGTB

## pyridine N-methyltransferase activity
Genes: NNMT

## O-octanoyltransferase activity
Catalysis of the transfer of an octanoyl group to an oxygen atom on the acceptor molecule. (Gene Ontology, GO_0016414)
Genes: CROT

## glucagon receptor activity
Combining with glucagon and transmitting the signal across the membrane by activating an associated G-protein; promotes the exchange of GDP for GTP on the alpha subunit of a heterotrimeric G-protein complex. (Gene Ontology, GO_0004967)
Genes: GCGR, GLP1R, GLP2R

## galactosylgalactosylxylosylprotein 3-beta-glucuronosyltransferase activity
Catalysis of the reaction: UDP-glucuronate + 3-beta-D-galactosyl-4-beta-D-galactosyl-O-beta-D-xylosylprotein = UDP + 3-beta-D-glucuronosyl-3-beta-D-galactosyl-4-beta-D-galactosyl-O-beta-D-xylosylprotein. (Gene Ontology, GO_0015018)
Genes: B3GAT1, B3GAT2, B3GAT3

## growth hormone-releasing hormone activity
The action characteristic of growth hormone-releasing hormone, any of a family of peptide hormones that act on the anterior pituitary to stimulate the secretion of growth hormone and exert a trophic effect on the gland. (Gene Ontology, GO_0016608)
Genes: GHRH, GHRL

## long-chain-alcohol oxidase activity
Catalysis of the reaction: 2 long-chain alcohol + O2 = 2 long-chain aldehyde + 2 H2O. (Gene Ontology, GO_0046577)
Genes: ALDH3A2

## glycosylphosphatidylinositol phospholipase D activity
Catalysis of the reaction: glycoprotein phosphatidylinositol + H2O = phosphatidate + glycoprotein inositol. (Gene Ontology, GO_0004621)
Genes: GPLD1

## alpha-amylase activity
Catalysis of the endohydrolysis of (1->4)-alpha-D-glucosidic linkages in polysaccharides containing three or more alpha-(1->4)-linked D-glucose units. (Gene Ontology, GO_0004556)
Genes: AMY1A, AMY1B, AMY1C, AMY2A, AMY2B

## Rab GDP-dissociation inhibitor activity
Prevents the dissociation of GDP from the small GTPase Rab, thereby preventing GTP from binding. (Gene Ontology, GO_0005093)
Genes: GDI1, GDI2

## pantetheine-phosphate adenylyltransferase activity
Catalysis of the reaction: ATP + pantetheine 4'-phosphate = 3'-dephospho-CoA + diphosphate. (Gene Ontology, GO_0004595)
Genes: COASY

## 7alpha-hydroxycholest-4-en-3-one 12alpha-hydroxylase activity
Catalysis of the reaction: 7alpha-hydroxycholest-4-en-3-one + H(+) + NADPH + O(2) = 7alpha,12alpha-dihydroxycholest-4-en-3-one + H(2)O + NADP(+). (Gene Ontology, GO_0033778)
Genes: CYP8B1

## heparan sulfate 6-O-sulfotransferase activity
Catalysis of the reaction: 3'-phosphoadenosine 5'-phosphosulfate + heparan sulfate = adenosine 3',5'-bisphosphate + heparan sulfate 6-O-sulfate; results in 6-O-sulfation of glucosamine residues in heparan sulfate. (Gene Ontology, GO_0017095)
Genes: HS6ST1, HS6ST2, HS6ST3

## C-X-C chemokine binding
Interacting selectively and non-covalently with a C-X-C chemokine; C-X-C chemokines have a single amino acid between the first two cysteines of the characteristic four cysteine motif. (Gene Ontology, GO_0019958)
Genes: A2M, ACKR3, CXCR1, CXCR2, HMGB1

## protein-cysteine S-stearoyltransferase activity
Genes: ZDHHC6

## isoleucine-tRNA ligase activity
Catalysis of the reaction: L-isoleucine + ATP + tRNA(Ile) = L-isoleucyl-tRNA(Ile) + AMP + diphosphate + 2 H(+). (Gene Ontology, GO_0004822)
Genes: IARS1, IARS2

## 2-(3-amino-3-carboxypropyl)histidine synthase activity
Catalysis of the reaction S-adenosyl-L-methionine + L-histidine-[translation elongation factor 2] = S-methyl-5-thioadenosine + 2-[(3S)-3-amino-3-carboxypropyl]-L-histidine-[translation elongation factor 2]. (Gene Ontology, GO_0090560)
Genes: DPH1, DPH2

## tRNA (uracil) methyltransferase activity
Catalysis of the transfer of a methyl group from a donor to a uracil residue in a tRNA molecule. (Gene Ontology, GO_0016300)
Genes: ALKBH8, TRMT44

## amylase activity
Catalysis of the hydrolysis of amylose or an amylose derivative. (Gene Ontology, GO_0016160)
Genes: AMY1A, AMY1B, AMY1C, AMY2A, AMY2B

## N-acylglucosamine 2-epimerase activity
Catalysis of the reaction: N-acyl-D-glucosamine = N-acyl-D-mannosamine. (Gene Ontology, GO_0050121)
Genes: RENBP

## S-adenosylmethionine-dependent tRNA (m5U54) methyltransferase activity
Catalysis of the reaction: S-adenosyl-L-methionine + tRNA = S-adenosyl-L-homocysteine + tRNA containing thymine at position U54 of a transfer RNA. This occurs in most Gram-negative bacteria, some archae, and eukaryotes. (Gene Ontology, GO_0030697)
Genes: TRMT2A, TRMT2B

## UMP/dUMP kinase activity
Catalysis of the reaction: ATP + (d)UMP = ADP + (d)UDP. (Gene Ontology, GO_0009041)
Genes: CMPK1, CMPK2, DTYMK

## glycoprotein-N-acetylgalactosamine 3-beta-galactosyltransferase activity
Catalysis of the addition of a galactosyl residue to a non-reducing O-linked N-acetylgalactosamine residue in an O-glycan. (Gene Ontology, GO_0016263)
Genes: C1GALT1, C1GALT1C1, C1GALT1C1L

## hyaluronan synthase activity
Catalysis of the reaction: UDP-D-glucuronate + UDP-N-acetyl-D-glucosamine = [beta-N-acetyl-D-glucosaminyl-(1->4)-beta-D-glucuronosyl-(1->3)](n) + 2n UDP. (Gene Ontology, GO_0050501)
Genes: HAS1, HAS2, HAS3, HYAL1

## neuropeptide Y receptor activity
Combining with neuropeptide Y to initiate a change in cell activity. (Gene Ontology, GO_0004983)
Genes: NPY4R2, NPY1R, NPY2R, NPY4R, NPY5R, NPY6RP

## gamma-glutamylaminecyclotransferase activity
Genes: GGACT


Collection: GO Molecular Function Annotations 2023
